# regulation of autophagy

Organism: Sus scrofa
Source: Gene Ontology annotations
Aspect: biological process
Evidence codes: IBA biological aspect of ancestor; IEA electronic annotation; ISS sequence or structural similarity

Any process that modulates the frequency, rate or extent of autophagy. Autophagy is the process in which cells digest parts of their own cytoplasm.

Genes annotated directly (5):
- KEAP1 (kelch like ECH associated protein 1): involved in, ISS; IEA
- MTCL2 (microtubule crosslinking factor 2): involved in, IEA; IBA
- ULK1 (unc-51 like autophagy activating kinase 1): involved in, IEA; IBA
- PIP4K2A (phosphatidylinositol-5-phosphate 4-kinase type 2 alpha): involved in, IEA; ISS
- RMC1 (regulator of MON1-CCZ1): involved in, IEA; IBA

Genes annotated directly: involved in, IEA (31):
- FBXL2 (F-box and leucine rich repeat protein 2)
- SMCR8 (SMCR8-C9orf72 complex subunit)
- BOK (BCL2 family apoptosis regulator BOK)
- MTCL3 (MTCL family member 3)
- PIK3C3 (phosphatidylinositol 3-kinase catalytic subunit type 3)
- PIP4K2C (phosphatidylinositol-5-phosphate 4-kinase type 2 gamma)
- CLN3 (CLN3 lysosomal/endosomal transmembrane protein, battenin)
- LAMP3 (lysosome associated membrane protein 3)
- PIK3R2 (phosphoinositide-3-kinase regulatory subunit 2)
- WDR24 (WD repeat domain 24)
- WDR41 (WD repeat domain 41)
- USP13 (ubiquitin specific peptidase 13)
- RAB39B (RAB39B, member RAS oncogene family)
- A0A287BBW3
- MTCL1 (microtubule crosslinking factor 1)
- UVRAG (UV radiation resistance associated)
- TPCN2 (two pore segment channel 2)
- ATM (ATM serine/threonine kinase)
- LRRK2 (leucine rich repeat kinase 2)
- BECN1 (beclin 1)
- ACER2 (alkaline ceramidase 2)
- KDSR (3-ketodihydrosphingosine reductase)
- A0A8D1L6M1
- PIP4K2B (phosphatidylinositol-5-phosphate 4-kinase type 2 beta)
- CHMP4B (charged multivesicular body protein 4B)
- MTOR (mechanistic target of rapamycin kinase)
- CISD2 (CDGSH iron sulfur domain 2)
- RAB8A (RAB8A, member RAS oncogene family)
- PIK3R4 (phosphoinositide-3-kinase regulatory subunit 4)
- UBE2D1 (ubiquitin conjugating enzyme E2 D1)
- MAPK15 (mitogen-activated protein kinase 15)

Genes annotated directly: involved in, IBA (5):
- RPTOR (regulatory associated protein of MTOR complex 1)
- ULK3 (unc-51 like kinase 3)
- ULK2 (unc-51 like autophagy activating kinase 2)
- C9orf72 (C9orf72-SMCR8 complex subunit)
- WAC (WW domain containing adaptor with coiled-coil)

Genes annotated directly: involved in, IBA; IEA (4):
DEPP1, DRAM2, GPR137B, USP10

Further genes annotated to more specific terms (161):
A0A287AMB0, A0A5G2RD16, ADRB2, AMBRA1, ATG101, ATG13, ATG14, ATG2A, ATG5, ATP13A2, ATP5IF1, BAG3, BMF, BNIP3L, CALCOCO2, CAMKK2, CDC37, CHEK2, CLEC16A, CTSA, CTTN, DAP, DAPK1, DAPL1, DCN,
DDRGK1, DELE1, DEPDC5, DEPTOR, EIF2AK1, EIF4G1, EIF4G2, ELAPOR1, ENDOG, EP300, ERFE, FBXW7, FEZ1, FEZ2, FGD4, FKBP8, FLCN, FOXK1, FOXK2, FOXO1, FOXO3, FYCO1, GBA1, GDF1, GFAP,
GSK3A, HDAC6, HK2, HSPB8, HTRA2, HTT, IFNG, IL10, IL10RA, IL4, IRGQ, KAT5, KDM4A, KLHL22, LEP, LEPR, LOC102159510, LOC106510645, LRSAM1, LZTS1, MID2, MTM1, MTMR8, MTMR9, MUL1,
NPRL3, NRBP2, NUPR1, OPTN, P4HTM, PAFAH1B2, PARL, PHF23, PIK3C2A, PIM2, PINK1, PLK3, PPTC7, PRKAA1, PRKAA2, PSMD14, RAB37, RAB3GAP1, RAB3GAP2, RALB, RASIP1, RNF152, RNF31, RRAGA, RRAGB,
RRAGC, RRAGD, RUFY4, SESN1, SESN2, SESN3, SETD2, SH3BP4, SH3GLB1, SIRT2, SLC25A4, SLC25A5, SLC35D3, SNCA, SNRNP70, SNX18, SNX30, SNX4, SNX7, SQSTM1, SREBF1, STING1, STK11, STK38L, SUPT5H,
SVIP, TBC1D25, TBK1, TECPR1, TFEB, TMEM39A, TMEM59, TOMM7, TP53INP1, TPCN1, TPT1, TREM2, TRIM13, TRIM21, TRIM23, TRIM25, TRIM27, TRIM32, TRIM65, TSC2, TSPO, UBE2A, UBQLN1, UBQLN2, UBQLN4,
UBR4, UFL1, USP20, USP30, USP33, USP36, VPS13C, WDR45, WIPI1, WNK1, ZDHHC19

Identifier: GO:0010506
Parent terms: is a regulation of catabolic process
Regulates: regulates autophagy
Child terms with annotated genes: negative regulation of autophagy (57); positive regulation of autophagy (103); regulation of macroautophagy (102); regulation of autophagy of mitochondrion (29); regulation of chaperone-mediated autophagy (5)
